GO term: toll-like receptor 7 signaling pathway
Species: Rattus norvegicus
Database: Gene Ontology annotations
Description: The series of molecular signals initiated by a ligand binding to the endolysosomal toll-like receptor 7.
Identifier: GO:0034154
Synonyms: TLR7 signaling pathway; toll-like receptor 7 signalling pathway
Parent terms: is a endolysosomal toll-like receptor signaling pathway
Aspect: biological process
Evidence codes: IBA biological aspect of ancestor; IEA electronic annotation; ISO sequence orthology

Genes annotated directly (5):
- Havcr2 (hepatitis A virus cellular receptor 2): involved in, IBA; ISO
- Pik3ap1 (phosphoinositide-3-kinase adaptor protein 1): involved in, IEA; ISO
- Scimp (SLP adaptor and CSK interacting membrane protein): involved in, ISO
- Tlr7 (toll-like receptor 7): involved in, IEA; ISO
- Unc93b1 (unc-93B1 regulator of TLR signaling): involved in, IEA; ISO
